Efavirenz
Homo sapiens, Enrichr library MAGMA Drugs and Diseases

Set type: genes mapped to variants associated with a trait
Resource: https://github.com/nybell/drugsets/tree/main/DATA/GENESETS

Genes (24):
- ABCB1 (ATP binding cassette subfamily B member 1)
- ABCC1 (ATP binding cassette subfamily C member 1 (ABCC1 blood group))
- ABCC2 (ATP binding cassette subfamily C member 2)
- ABCC3 (ATP binding cassette subfamily C member 3)
- ABCG2 (ATP binding cassette subfamily G member 2 (JR blood group))
- AR (androgen receptor)
- CYP1A2 (cytochrome P450 family 1 subfamily A member 2)
- CYP2B6 (cytochrome P450 family 2 subfamily B member 6)
- CYP2C19 (cytochrome P450 family 2 subfamily C member 19)
- CYP2C9 (cytochrome P450 family 2 subfamily C member 9)
- CYP2D6 (cytochrome P450 family 2 subfamily D member 6 (gene/pseudogene))
- CYP3A4 (cytochrome P450 family 3 subfamily A member 4)
- CYP3A5 (cytochrome P450 family 3 subfamily A member 5)
- HLA-DRB1 (major histocompatibility complex, class II, DR beta 1)
- HNF4A (hepatocyte nuclear factor 4 alpha)
- HTR2A (5-hydroxytryptamine receptor 2A)
- IL10 (interleukin 10)
- NAT2 (N-acetyltransferase 2)
- NFE2L2 (NFE2 like bZIP transcription factor 2)
- NPSR1 (neuropeptide S receptor 1)
- NR1I2 (nuclear receptor subfamily 1 group I member 2)
- NR1I3 (nuclear receptor subfamily 1 group I member 3)
- UGT1A1 (UDP glucuronosyltransferase family 1 member A1)
- UGT2B7 (UDP glucuronosyltransferase family 2 member B7)
